# Pathological fracture

Organism: Homo sapiens
Source: Enrichr library DisGeNET
Set type: genes associated with a disease
Resource: https://www.disgenet.org

Genes (25):
- GREM1 (gremlin 1, DAN family BMP antagonist)
- GK (glycerol kinase)
- TNFRSF11A (TNF receptor superfamily member 11a)
- AGXT (alanine--glyoxylate aminotransferase)
- ATP7B (ATPase copper transporting beta)
- B3GALT6 (beta-1,3-galactosyltransferase 6)
- AGA (aspartylglucosaminidase)
- NOTCH2 (notch receptor 2)
- CTC1 (CST telomere replication complex component 1)
- LIFR (LIF receptor subunit alpha)
- GNPTAB (N-acetylglucosamine-1-phosphate transferase subunits alpha and beta)
- LRP5 (LDL receptor related protein 5)
- SLC4A1 (solute carrier family 4 member 1 (Diego blood group))
- ALPL (alkaline phosphatase, biomineralization associated)
- TYROBP (transmembrane immune signaling adaptor TYROBP)
- TCIRG1 (T cell immune regulator 1, ATPase H+ transporting V0 subunit a3)
- OCRL (OCRL inositol polyphosphate-5-phosphatase)
- GNAS (GNAS complex locus)
- COL1A1 (collagen type I alpha 1 chain)
- TREM2 (triggering receptor expressed on myeloid cells 2)
- PLOD3 (procollagen-lysine,2-oxoglutarate 5-dioxygenase 3)
- CCND1 (cyclin D1)
- PTH1R (parathyroid hormone 1 receptor)
- UROS (uroporphyrinogen III synthase)
- GBA1 (glucosylceramidase beta 1)
